Organism: Mus musculus (genes given as human orthologs)
Source: Harmonizome dataset MPO Gene-Phenotype Associations
Set type: phenotype
Association: gene-phenotype associations from phenotyping studies of knockout mice
Measurement: association by various assays depending on phenotype

Genes (10):
- NPY6RP (neuropeptide Y receptor Y6, pseudogene)
- DRD2 (dopamine receptor D2)
- DYNC1LI1 (dynein cytoplasmic 1 light intermediate chain 1)
- CERK (ceramide kinase)
- NPY (neuropeptide Y)
- LEP (leptin)
- PDYN (prodynorphin)
- CKMT1A (creatine kinase, mitochondrial 1A)
- EN2 (engrailed homeobox 2)
- SLC18A2 (solute carrier family 18 member A2)

Gene list: abnormal defecation amount
anomaly in the amount of discharge of feces from the body compared to the control (Mammalian Phenotype Ontology, MP_0020147)
Link: http://www.informatics.jax.org/searches/Phat.cgi?id=MP:0020147
